GO0003747 translation release factor activity
Homo sapiens, miEAA, miRWalk GO mature

microRNAs (13):
hsa-let-7b-5p, hsa-miR-125b-5p, hsa-miR-128-3p, hsa-miR-130b-3p, hsa-miR-183-5p, hsa-miR-18a-3p, hsa-miR-192-5p, hsa-miR-215-5p, hsa-miR-222-3p, hsa-miR-26a-5p, hsa-miR-331-3p, hsa-miR-361-5p, hsa-miR-423-3p
